metallopeptidase activity
Candida albicans SC5314, Gene Ontology annotations

Catalysis of the hydrolysis of peptide bonds by a mechanism in which water acts as a nucleophile, one or two metal ions hold the water molecule in place, and charged amino acid side chains are ligands for the metal ions.

Identifier: GO:0008237
Parent terms: is a peptidase activity
Child terms with annotated genes: metalloendopeptidase activity (14); metalloexopeptidase activity (17); metal-dependent deubiquitinase activity (4)
Aspect: molecular function
Evidence codes: IBA biological aspect of ancestor; IEA electronic annotation; IMP mutant phenotype

Genes annotated directly (3):
- CAALFM_C307420WA (uncharacterized protein): enables, IEA; IBA
- JAB1 (COP9 signalosome catalytic subunit): enables, IEA; IBA
- WSS1: enables, IMP PMID:37080389; IBA

Genes annotated directly: enables, IEA (9):
- PRP8 (U4/U6-U5 snRNP complex subunit)
- PRD1 (metalloendopeptidase)
- RPN8 (proteasome regulatory particle lid subunit)
- CAALFM_C604180WA (uncharacterized protein)
- PRA1 (Pra1p)
- LKH1 (bifunctional aminopeptidase/epoxide hydrolase)
- CAALFM_C502660CA (uncharacterized protein)
- OCT1
- RPN11

Further genes annotated to more specific terms (30):
- AFG3 (AAA family ATPase)
- APE2 (metallo-aminopeptidase)
- APE3 (Ape3p)
- AXL1 (Axl1p)
- CAALFM_C105670WA (putative aminopeptidase)
- CAALFM_C110820CA (aspartyl aminopeptidase)
- CAALFM_C114450CA (putative Xaa-Pro dipeptidase)
- CAALFM_C200360CA (aminopeptidase P)
- CAALFM_C200700WA (m-AAA protease subunit)
- CAALFM_C206950CA (putative metalloprotease)
- CAALFM_C210050WA (ubiquitin-specific protease)
- CAALFM_C303560WA (aminopeptidase)
- CAALFM_C401830CA (uncharacterized protein)
- CAALFM_C403050CA (Gly-Xaa carboxypeptidase)
- CAALFM_C406850CA (methionine aminopeptidase)
- CAALFM_C603960WA (dipeptidyl-peptidase III)
- CAALFM_C604080WA (methionine aminopeptidase)
- CAALFM_C604650WA (uncharacterized protein)
- COR1
- CYM1 (Cym1p)
- ECM14 (putative metallocarboxypeptidase)
- LAP4 (Lap4p)
- LAP41 (metalloaminopeptidase)
- MAS1 (Mas1p)
- OMA1
- RCE1 (CAAX prenyl protease)
- STE23 (metalloendopeptidase)
- STE24 (zinc metalloprotease)
- UBP13 (ubiquitin-specific protease)
- YME1 (i-AAA protease)
